Organism: Homo sapiens
Source: ChIP-Atlas target genes
Method: ChIP-seq peaks within 5 kb of the transcription start site, averaged over public experiments; at most 1,000 genes are listed

Genes ranked by mean peak score (1000):
NPAS4 XKR7 IQSEC3 FRG2C INSM2 MTRNR2L2 MSH3 DHFR HTR5A NKX1-1 MTRNR2L1 RAB37 FRG2 CPLX2 LIN28A RANBP3 GLRA1 CELSR3 CHGB MTRNR2L8 BARHL1 L1CAM FAM24A SMIM17 DUX4
DTD2 LEMD3 PMS2 AIMP2 KDM3A SLC7A6OS PRMT7 SNAP25 PTPRS GCFC2 NTSR2 TIGD1 EIF4E2 DLGAP3 RTBDN ABCC6 EVI5 KCNH7 EPHA10 PCNA CCDC92B MAPK8IP2 CDIP1 ANKRD36 LHFPL5
ZPBP2 IKZF3 COL23A1 HEMK2 RFC1 CCDC200 SLC25A21 SCFD1 CMTR2 HPCA DHRS4L2 USP14 RPL31 KATNA1 TRIM44 FANCL RAD50 PET117 KAT14 HBQ1 HBA1 RNF103-CHMP3 RMND5A RBM28 H4C12
CERS6 DHDDS PMVK PIGF CRIPT MIPOL1 E2F6 FAM227B DTWD1 GDAP1L1 CCDC88A ANKRD36C AGPS SPOP SRRM3 EPM2A KCNK12 PHF3 TUBGCP3 GOPC G2E3 ODC1 PTP4A2 NBPF1 OR2T1
HECTD1 STX16 FUS WDR35 PLEKHM3 MMP24 WDR36 PTPRN HDAC2 GTF3C3 UBE2Q1 THOC3 EBAG9 SRSF6 SLC12A5 SIGLEC10 CPQ AATF CCNL1 NPPB ZNF337 ZFYVE27 MRPL3 TOMM34 SNRPB2
STAT3 SST MARCHF4 POLE4 CTDSPL OGDHL EFCAB13 STMN3 RTEL1 HEATR5A RNF130 LRRC59 HDAC4 CDK5RAP1 RSPH3 DNAJC6 MED23 SCGN TMEM106B SCRT2 NDUFAF5 ESF1 CFL2 UNC80 PRKDC
MCM4 PTMA C10orf88 TK2 H4C11 CKLF-CMTM1 CKLF VPS29 RAD9B MFF DNAJC11 NHLRC1 ACSL3 AARS2 TCFL5 CEP295 ATIC SRSF1 TMEM242 NAE1 C14orf119 ACIN1 NOC3L SNRPB RABL2B
HES6 DDX1 CTNNB1 FAM177A1 RNASEH1 RBM18 MRRF PPP1R3C VTA1 NMBR MYT1 HES3 ANKAR ZC3H6 SRSF2 MFSD11 FN3K RBM12 NOL7 CPNE1 TSEN15 ZNF473 VRK3 MRTFB LRRC37A3
GRM1 KIAA1958 HSDL2-AS1 PGRMC2 CYB5R4 CACYBP AHI1 UTP11 SPATA25 NEURL2 GINS1 CTSA AIP XKR9 LACTB2 LTV1 BRMS1L SNX5 RPS15A MGME1 RRN3 C14orf93 GOT2 GEMIN2 TRMT6
MCM8 KANSL3 GDAP1 FER1L5 VRK2 ZNF451 AAR2 TMEM181 FMNL3 DNAH14 SAYSD1 PTDSS1 MTERF3 STK4 LUC7L KLF11 EIF4A3 ABCA3 SLX4IP PBX3 MKKS ATP5F1E PEX3 HSPE1-MOB4 HSPE1
HSPD1 GOSR2 ADAT2 ZNF84 MARCHF7 SRP54 SHQ1 PMS1 ORMDL1 NBN DCP1A COMMD1 CCT4 POLR2J3 MMAA MIA2 WASHC2C PUM2 MED31 ITPRID2 C17orf100 GNPDA2 POLR2C STK25 LATS1
CHRNB2 VPS16 PCED1A MTF2 XPO5 POLH CNPY3 USP30 SVOP RWDD1 TINF2 VWC2L TRDMT1 GXYLT1 LAMP1 SMARCAL1 DCP1B LOC112694756 CDCA7 ACAD9 COPS8 WASHC4 ASNSD1 ASDURF TMEM230
TMEM186 PMM2 THOP1 SGTA LMCD1 RABGGTA POLR1B TBC1D13 OPA1 NAA20 ZC3H15 UBE2D3 MOGAT1 HMGA1 ENO1 CISD2 RMDN2 METTL9 CHGA SCAPER MBIP XRN2 MMADHC DYNLRB2 ARL14EP
NCOA3 MRPL21 MKS1 IGHMBP2 DYNLT2 PYURF PIGY HERC3 ERMARD EIF3B TM9SF1 TEX14 RAD51C RPS6 NUBP1 C6orf89 SH3YL1 RBBP9 NANP ACP1 PLD6 CRNKL1 CFAP61 MRPL17 HDDC2
DNAJC10 LOC102724652 CRYAA ZSWIM7 ZNF23 TTC19 CASC3 PHF20 RIMOC1 BIRC6 NSFL1C ATRN DLL3 COX18 PIK3R3 PSMD3 MTHFS FBXO33 PTPN4 VGF UGGT1 SLC35A3 H4C15 H4C14 SDR39U1
TCAIM COG7 MRPL44 FARSB ASCC3 FRA10AC1 IPMK CISD1 TMEM14B PROCR SAR1B GID8 DIDO1 DDX18 CDC27 ATP5MC2 NRL DCAF11 PDXDC1 PALB2 MED4 DCTN5 THNSL1 ZNF219 ZCCHC7
RTF2 KIAA1586 EML4 CFDP1 PBLD NCOA5 HNRNPH3 GFPT1 GCA COA7 WFDC3 TARS3 MRS2 EFHD1 DNTTIP1 THUMPD2 OPRL1 NME6 LKAAEAR1 WDR43 UBAP2L SLC44A1 PHF1 NUDT15 LTAP1
STAT1 WTAP SOD2 OXA1L MAP2K2 DHRS4 SGF29 MAT2A C7orf25 ASPH TTI1 RPRD1B NR1D1 ABT1 SLC35F5 SEC23A DHX40 VPS33A NUF2 MFAP3 FAM114A2 TMEM14A STT3B RBM45 PDE11A
MTX2 LRP2BP ANKRD37 TTPAL ARL6IP1 TGOLN2 TEX46 TEFM KDM1A OSBPL8 LCLAT1 CSE1L ARFGAP3 FBXO48 BUD13 APLF ZFP1 DPY19L4 TRAF6 TOMM5 TOB1 SPAG16 RAG1 DDX19B CCDC107
BAZ1A USP40 LOC389831 KIZ THG1L RPIA ERLIN1 CWC25 CRLS1 ANO10 ACBD6 ABHD5 USP37 SCAND1 ENOSF1 CNOT9 IPO4 HOMEZ PKIG NUS1 TBC1D32 PHETA2 NAGA HM13 SCAF11
RAB18 PRMT5 ARL2BP USPL1 RSL1D1 NT5DC1 HMGB1 CYP27A1 TASOR SLC25A32 NABP1 MDP1 DCAF13 CHMP4A ZNF843 WDR89 DIABLO TRA2B STXBP4 FITM2 COX11 POLR3E MRPL40 HIRA GINS3
WASHC1 RNF146 PSME3 FBXO4 CHEK1 ACYP2 ACTR5 TOP1 STEAP1 LDHA KLHL9 PDE1C NOTCH2NLC CLTC OSTM1 MRPS35 GMNN TRPC4AP TRIL SCRT1 NDUFA12 UBOX5 SEH1L RPP21 REX1BD
FASTKD5 LRP6 CCDC66 MYLIP MFAP3L HMGCS1 WDR4 TEX10 SMIM24 MSH5 FTCDNL1 DLD CNTRL CLIC1 C5 TMX4 THUMPD3 H4C2 H3C2 ESYT3 SULT6B1 RETREG2 CNPPD1 CEBPZOS SMARCA4
PREPL DUS2 DDX28 CAMKMT RLIG1 UBR4 RIOK1 CAGE1 ZNF76 NDUFS3 MPHOSPH10 MCEE KIF16B KBTBD4 CHCHD3 UNK TOLLIP SLC25A10 SECISBP2L RRP1B PPM1D ORC4 NET1 MLLT1 MBD5
HSF2BP H3-3B CIMIP6 TRIP4 EEA1 CRYM CLVS1 UNC50 TTC4 ROMO1 PSMD14 NME1-NME2 NME1 NFS1 MTMR2 ICE2 COPS7A COA5 TSN HSPA9 EBPL SUPT3H PEDS1-UBE2V1 PEDS1 H1-2
DCPS VCPKMT SEC61A1 RANBP2 ZNF292 SLC25A13 RBL1 ZNG1E ZNF391 TBC1D15 SMAD2 SLC25A36 SEC14L1 PKP4 CCDC148 TVP23B PRKAR1A MXD1 DSN1 ZNG1A ATP5MC3 TMEM169 PECR MOB4 MCM9
ERCC4 RPL5 LAPTM4A IQCB1 HPS5 HINFP GTF3C4 GTF2H1 GSTA4 FAN1 EAF2 DDX31 XRCC5 TXNDC15 SLC36A4 PHF10 MANBAL NUP93 SLC71A1 TAMM41 RIOK2 REXO5 MIS18BP1 EXD1 ERI2
CHP1 ATR GLG1 RAB5IF PTPN2 ZMYND10 ZFHX2 TSLIG1 TMEM268 THTPA SOS1 RBBP4 PPY NUP62 NPRL2 NFU1 IL4I1 CYB561D2 ATF5 ZSCAN12 ZNF326 URGCP UBE2D4 RPL37A NUP160
MLH3 METTL15 KIF18A FOXRED2 PDP2 MRPL58 CEP68 THUMPD1 SMIM26 RBKS NHEJ1 MMUT LTB4R EIF2S2 CIDEB CENPQ XTBD1 BABAM2 USP4 TRMT61B PSMF1 MCM3 GTF3A CTR9 ZNF425
ZNF398 ZHX3 UTP18 SRSF7 RUVBL1 RDH14 PTPDC1 PHOSPHO2 NCK1 MBTD1 EEFSEC CFAP210 TTLL4 SLC30A6 RGPD8 RGPD6 RGPD5 NAGK BCKDK IARS1 DNPH1 CTF1 BMS1 BCL7C MYH7B
HBS1L GSS AKAP10 XYLB TRIM67 SC5D LACC1 L3HYPDH JKAMP CCDC122 CC2D2B SETD9 SAAL1 PSMD12 EIF2D ANKRD36B ARL5A STX18 SMAD5 PCMTD2 NUDC NDC80 METTL4 EEF2K BLOC1S6
ATP6V1B2 UBE2V2 SPTSSA SPG11 LOC100287896 LIPT2 CLK1 CETN3 TSEN54 CASKIN2 ZSCAN30 WDR45B TRIM27 HNF4G EMC2 CSTF1 AURKA AMMECR1L TBCA STXBP6 PDE6D NUDT4 ESD CYCS COPS7B
ZNF25 SRPK1 RFX3 PNPT1 OLA1 ZNG1B IFT70A TRAPPC6B SUMF2 SSB SLC38A1 PNN PA2G4 MRPS5 MRPS31 HEATR3 ERCC6L2 DTNBP1 COCH PDRG1 MPHOSPH6 DMTF1 ZNG1C CAAP1 LIMS1
EXOC6B CPPED1 APMAP ALKBH3 SMIM8 PCNX4 NUP153 NUDCD3 NOP14 NUCLEOLIN MCM6 L2HGDH GRK4 DMAC2L CTSH COQ9 CIAPIN1 CCDC34 ANGEL2 ADGRG6 USP42 MRPL39 IDH3B CENPA PGLS
EFHC1 ATP6V1G1 ATAD2B USP17L5 USP17L30 USP17L29 USP17L28 USP17L27 USP17L26 USP17L25 USP17L24 IFNGR1 H2BC5 H1-4 DIMT1 ABHD12 SLC35B3 RPL21 RNF43 PTPN1 PFN2 MSH6 MAPK8 EZR BPHL
UBE2E3 NGDN GPN1 CCDC43 CCDC121 IFT56 RESP18 NOL11 EPHX2 TOX4 TAF2 SNRPD1 SCN9A RNF149 RCBTB2 RAB2B PSMA1 P4HA1 MESP2 HAUS4 EIF3C COX5B CCT2 BBS5 AGBL3
ZNF248 STEAP2 PRMT2 MAPK1IP1L ZCCHC9 TRMO SLC13A3 RAMAC PRR3 GPCPD1 GNL1 ATXN2L ANK1 MRTO4 ENTPD6 EMC1 DYNC2LI1 DCUN1D5 CEP43 CALM2 ZKSCAN8 TMSB10 SLC9A8 NEK11 EIF3CL
CCNDBP1 CALM1 ASTE1 APPBP2 TRIM33 TP53RK RPS7 NPM1 KCNC3 CD302 ATG7 APOLD1 YWHAB PSMB5 PGBD5 MYO1E GMCL1 CDK5RAP3 TMX3 SLC11A2 LANCL1 CPS1 CCDC102B ANKEF1 WDFY1
UTP4 TCTN1 FASTKD4 SDHAF3 NPHP1 NCAPG MRPS23 QTMAN GLO1 FOXN2 FAM185A DERPC CHTF8 APOB ZBTB9 SLC39A3 AFF4 ZNF322 TXLNA TATDN3 SHOX2 RSRC1 PIKFYVE PDE7A NSL1
METTL8 FN1 DCAF17 WDR33 VPS37A SEZ6 SEC62 HLTF HAAO GGACT EAPP CNOT7 CEMIP CDC73 ANKRD40 UCHL5 RO60 PTGES3 NKIRAS2 HIBCH GORASP2 FUCA2 EIF3M EEF1AKMT1 DNAJC7

Factor: DZIP1 (DAZ interacting zinc finger protein 1)
